Compound: DEOXYSAPPANONE B TRIMETHYL ETHER
Species: Homo sapiens
Database: Probes & Drugs

Targets (4):
- CYP3A4 (cytochrome P450 family 3 subfamily A member 4): biochemical pActivity 4.8
- KMT2A (lysine methyltransferase 2A): biochemical pActivity 4.95
- MAPT (microtubule associated protein tau): biochemical pActivity 4.75
- MEN1 (menin 1): biochemical pActivity 4.95
